Oxidation By Cytochrome P450 WP43
Homo sapiens, Enrichr library WikiPathway 2023 Human

Set type: genes taking part in a curated pathway
Resource: https://www.wikipathways.org/

Genes (63):
- CYB5A (cytochrome b5 type A)
- CYB5B (cytochrome b5 type B)
- CYB5R1 (cytochrome b5 reductase 1)
- CYB5R2 (cytochrome b5 reductase 2)
- CYB5R3 (cytochrome b5 reductase 3)
- CYB5R4 (cytochrome b5 reductase 4)
- CYP11A1 (cytochrome P450 family 11 subfamily A member 1)
- CYP11B1 (cytochrome P450 family 11 subfamily B member 1)
- CYP11B2 (cytochrome P450 family 11 subfamily B member 2)
- CYP17A1 (cytochrome P450 family 17 subfamily A member 1)
- CYP19A1 (cytochrome P450 family 19 subfamily A member 1)
- CYP1A1 (cytochrome P450 family 1 subfamily A member 1)
- CYP1A2 (cytochrome P450 family 1 subfamily A member 2)
- CYP1B1 (cytochrome P450 family 1 subfamily B member 1)
- CYP20A1 (cytochrome P450 family 20 subfamily A member 1)
- CYP24A1 (cytochrome P450 family 24 subfamily A member 1)
- CYP26A1 (cytochrome P450 family 26 subfamily A member 1)
- CYP26B1 (cytochrome P450 family 26 subfamily B member 1)
- CYP26C1 (cytochrome P450 family 26 subfamily C member 1)
- CYP27A1 (cytochrome P450 family 27 subfamily A member 1)
- CYP27B1 (cytochrome P450 family 27 subfamily B member 1)
- CYP27C1 (cytochrome P450 family 27 subfamily C member 1)
- CYP2A13 (cytochrome P450 family 2 subfamily A member 13)
- CYP2A6 (cytochrome P450 family 2 subfamily A member 6)
- CYP2A7 (cytochrome P450 family 2 subfamily A member 7)
- CYP2B6 (cytochrome P450 family 2 subfamily B member 6)
- CYP2C18 (cytochrome P450 family 2 subfamily C member 18)
- CYP2C19 (cytochrome P450 family 2 subfamily C member 19)
- CYP2C8 (cytochrome P450 family 2 subfamily C member 8)
- CYP2C9 (cytochrome P450 family 2 subfamily C member 9)
- CYP2D6 (cytochrome P450 family 2 subfamily D member 6 (gene/pseudogene))
- CYP2E1 (cytochrome P450 family 2 subfamily E member 1)
- CYP2F1 (cytochrome P450 family 2 subfamily F member 1)
- CYP2J2 (cytochrome P450 family 2 subfamily J member 2)
- CYP2R1 (cytochrome P450 family 2 subfamily R member 1)
- CYP2S1 (cytochrome P450 family 2 subfamily S member 1)
- CYP2U1 (cytochrome P450 family 2 subfamily U member 1)
- CYP2W1 (cytochrome P450 family 2 subfamily W member 1)
- CYP39A1 (cytochrome P450 family 39 subfamily A member 1)
- CYP3A4 (cytochrome P450 family 3 subfamily A member 4)
- CYP3A43 (cytochrome P450 family 3 subfamily A member 43)
- CYP3A5 (cytochrome P450 family 3 subfamily A member 5)
- CYP3A7 (cytochrome P450 family 3 subfamily A member 7)
- CYP46A1 (cytochrome P450 family 46 subfamily A member 1)
- CYP4A11 (cytochrome P450 family 4 subfamily A member 11)
- CYP4A22 (cytochrome P450 family 4 subfamily A member 22)
- CYP4B1 (cytochrome P450 family 4 subfamily B member 1)
- CYP4F11 (cytochrome P450 family 4 subfamily F member 11)
- CYP4F12 (cytochrome P450 family 4 subfamily F member 12)
- CYP4F2 (cytochrome P450 family 4 subfamily F member 2)
- CYP4F22 (cytochrome P450 family 4 subfamily F member 22)
- CYP4F3 (cytochrome P450 family 4 subfamily F member 3)
- CYP4F8 (cytochrome P450 family 4 subfamily F member 8)
- CYP4V2 (cytochrome P450 family 4 subfamily V member 2)
- CYP4X1 (cytochrome P450 family 4 subfamily X member 1)
- CYP4Z1 (cytochrome P450 family 4 subfamily Z member 1)
- CYP51A1 (cytochrome P450 family 51 subfamily A member 1)
- CYP7A1 (cytochrome P450 family 7 subfamily A member 1)
- CYP7B1 (cytochrome P450 family 7 subfamily B member 1)
- CYP8B1 (cytochrome P450 family 8 subfamily B member 1)
- LOC107987478 (cytochrome P450 2D6-like)
- LOC107987479 (cytochrome P450 2D6)
- POR (cytochrome p450 oxidoreductase)
